# PD132302

Organism: Homo sapiens
Source: Probes & Drugs

Targets (4):
- CYP1A2 (cytochrome P450 family 1 subfamily A member 2): biochemical pActivity 4.8
- CYP2C19 (cytochrome P450 family 2 subfamily C member 19): biochemical pActivity 6.1
- CYP2C9 (cytochrome P450 family 2 subfamily C member 9): biochemical pActivity 5.0
- CYP3A4 (cytochrome P450 family 3 subfamily A member 4): biochemical pActivity 5.2
